GO term: myosin-light-chain-phosphatase activity
Species: Rattus norvegicus
Database: Gene Ontology annotations
Description: Catalysis of the reaction: myosin light-chain phosphate + H2O = myosin light chain + phosphate.
Identifier: GO:0050115
Synonyms: [Myosin light-chain]-phosphatase activity
Parent terms: is a phosphoprotein phosphatase activity
Aspect: molecular function
Evidence codes: IEA electronic annotation; ISO sequence orthology; ISS sequence or structural similarity

Genes annotated directly (2):
- LOC134478873 (serine/threonine-protein phosphatase PP1-beta catalytic subunit-like): enables, IEA
- Ppp1cb (protein phosphatase 1 catalytic subunit beta): enables, IEA; ISS; ISO
